Tumor cells, Skin
Homo sapiens, singleCellBase

Subtypes: Malignant cells; Melanoma
Papers: Clonal replacement of tumor-specific T cells following PD-1 blockade | Estimation of immune cell content in tumour tissue using single-cell RNA-seq data
Tissue: Skin

Markers, PMID 31359002 (2):
- TP63 (tumor protein p63)
- EPCAM (epithelial cell adhesion molecule)

Markers, PMID 29230012 (4):
- PMEL (premelanosome protein)
- MITF (melanocyte inducing transcription factor)
- TYR (tyrosinase)
- MLANA (melan-A)
